# developmental and epileptic encephalopathy 66

Organism: Mus musculus
Source: Alliance of Genome Resources disease annotations
Evidence codes: IEA electronic annotation

A developmental and epileptic encephalopathy characterized by onset in the first days or weeks of life of seizures, global developmental delay with hypotonia, behavioral abnormalities, and dysmorphic features or ophthalmologic defects that has material basis in heterozygous mutation in the PACS2 gene on chromosome 14q32.

Associated genes (1):
- Pacs2 (phosphofurin acidic cluster sorting protein 2): implicated via orthology, IEA based on PACS2 (Hsa)

Identifier: DOID:0080446
Synonyms: DEE66; early infantile epileptic encephalopathy 66; EIEE66; PACS2-RELATED CONDITION
Parent terms: is a early infantile epileptic encephalopathy; is a autosomal dominant disease; is a developmental and epileptic encephalopathy
